# secretion

Organism: Homo sapiens
Source: Harmonizome dataset Phosphosite Textmining Biological Term Annotations
Set type: biological term
Association: protein-biological term associations by occurrence of biological term in abstracts of publications describing phosphosite on protein
Measurement: association by text-mining

Material that is secreted as a result of the activity of a gland; this activity may range from separating a specific substance of the blood to the elaboration of a new chemical substance. (BRENDA Tissue and Enzyme Source Ontology, BTO_0002979)

Genes (254):
PLA2G4A, SP1, LCP2, LASP1, ERN1, SYT4, LEPR, SLC4A1, SYTL1, ATP6V1A, GHRL, GRIN2B, WWOX, PPP1R12A, MAPT, PPP1R1B, CD247, NFKBIA, CD300LB, RIMS1, PKD2, FGF2, KRT8, PPARGC1A, ICOS,
MTOR, MAP2K1, CD44, STC2, PRL, RHOA, ARHGDIA, SMAD2, CD28, CTTN, ABL1, CANX, SYT12, CDK16, SHC1, IL16, CACNA1H, STAT5A, SLC2A2, ANXA1, DNM1, PRKD2, STK39, REL, BRSK2,
ZFP36, ADAM17, RPH3A, PRKD1, PLA2G6, PKD1, CASR, SLC12A1, TLR4, CSK, P2RY1, VIM, STAT4, FCRL6, CDK1, STXBP3, CLCN2, ICAM3, EZR, CASP1, CACNA1D, GSK3B, AKT1, SNTB2, ADCY8,
MAPK8, CDCP1, LIMK1, STK11, CADPS, GNAQ, OSBP, SSTR5, CAV1, SYN1, SLC4A4, CAMK2A, GRIA1, MYL12B, CHUK, GPI, GIT1, CD300LF, ACACA, TPD52, PXN, PRKAA2, WASL, TLR5, ATP1A1,
PDX1, PRKCB, PPARA, PLCG1, PCSK9, PLD2, TSC2, PRKCA, KLRC1, CORO1A, CERT1, PTK2, NLRC4, AQP4, KCNE3, CREB1, STXBP2, PDHA1, PDZK1, EXOC7, BCKDHA, FRK, ACE, AQP2, NR5A1,
SSTR2, CSF2RB, KLC1, BAD, HDGF, SNPH, FBXL2, RPS6KA3, CORO1C, HSPB1, SNAP23, MYH9, NSF, MAPK1, CRYAB, CST4, TAB1, PAM, SNAP25, GLP1R, GORASP2, ITGB3, H3C1, APBB2, PI4KB,
CRTC2, CIB1, TXK, NR3C1, CFL1, EIF2S1, GSK3A, SLC12A3, LY9, CACNB2, SYK, LLGL1, LCK, HTN1, BRSK1, SNAPIN, BACE1, SLC9A3, VASP, IRAK1, STAT5B, OPTN, FLT1, GATA1, LPXN,
KCNJ13, HMGB1, GJA1, ELK1, APP, PTK2B, HTRA2, EEF2, NTRK2, MAPK14, TH, THOP1, ANXA2, PPP1R2, GABRG2, ENSA, TLR3, RYR2, CD5, LCP1, CD84, KRT18, KCNJ1, STAT1, MAPK3,
RELA, RAF1, GYS1, NFATC4, CORO1B, HSP90AA1, ARFIP1, TP53, RPS6KB1, AQP5, TFAP2A, NPHS1, ATP4A, MEP1B, CREBBP, KRT20, JUN, KCNA4, FOXO1, KCNJ10, PAK1, MAFA, LAT, CACNA1C, STAT3,
DNAJC5, VAV1, TGFBR1, DBI, MMP14, JAK2, WNK4, STXBP1, HSP90AB1, RPS6KA1, NOS3, SRC, PLD1, MET, ITGB2, CDK5R1, ZAP70, IRS1, PRKAA1, PRKCD, CTNNB1, RB1, KCNJ11, MARCKS, KCNN4,
IKBKB, TOPBP1, ATF2, PTPN1
